Organism: Homo sapiens
Source: miEAA, NPInter mature

microRNAs (6):
hsa-miR-142-3p hsa-miR-146b-5p hsa-miR-331-3p hsa-miR-379-3p hsa-miR-409-5p hsa-miR-5590-3p

microRNA set: NONHSAG035613
